Organism: Homo sapiens
Source: GTRD 20.06 (part 2 of 5)
Method: at least one ChIP-seq meta-cluster of the factor in the promoter, -1000 to +100 bp from the transcription start site

Bound genes, continued:
DDX5, DDX50, DDX51, DDX52, DDX53, DDX54, DDX55, DDX56, DDX59, DDX59-AS1, DDX6, DDX60L, DEAF1, DEDD, DEDD2, DEFB122, DEFB131B, DEGS1, DEK, DELE1, DELEC1, DEMA1, DENND1A, DENND1B, DENND4A,
DENND5A, DENND6A, DENND6A-DT, DENND6B, DENR, DEPDC1, DEPDC1B, DEPDC4, DEPDC5, DEPTOR, DERL1, DERL2, DERL3, DESI1, DESI2, DET1, DEXI, DFFA, DFFB, DGAT1, DGCR6L, DGCR8, DGKA, DGKB, DGKD,
DGKE, DGLUCY, DGUOK, DHCR7, DHCR7-DT, DHDDS, DHDH, DHFR2, DHODH, DHPS, DHRS1, DHRS13, DHRS4-AS1, DHRS4L1, DHRS7, DHRS7B, DHTKD1, DHX15, DHX16, DHX29, DHX30, DHX33, DHX34, DHX35, DHX36,
DHX37, DHX38, DHX40, DHX57, DHX8, DHX9, DIABLO, DIAPH1, DIAPH1-AS1, DIAPH3, DICER1, DICER1-AS1, DIDO1, DIO2, DIO2-AS1, DIP2A-IT1, DIP2B, DIP2C, DIPK2A, DIRAS2, DIRC3, DIS3, DIS3L2, DISP1, DIXDC1,
DKKL1, DLAT, DLD, DLEU2, DLG1, DLG1-AS1, DLG2, DLG4, DLG5, DLGAP1, DLGAP2-AS1, DLL1, DLST, DLX2, DLX2-DT, DLX3, DLX4, DLX5, DMAC2, DMAC2L, DMAP1, DMBT1L1, DMD, DMGDH, DMRT2,
DMTF1, DMTF1-AS1, DMXL1, DMXL2, DNAAF1, DNAAF10, DNAAF11, DNAAF19, DNAAF3, DNAAF4, DNAAF4-CCPG1, DNAAF5, DNAAF6, DNAAF8, DNAH11, DNAH14, DNAH17, DNAH5, DNAH7, DNAH9, DNAI1, DNAI3, DNAI4, DNAI7, DNAJA1,
DNAJA3, DNAJB1, DNAJB11, DNAJB12, DNAJB14, DNAJB2, DNAJB3, DNAJB4, DNAJB5, DNAJB5-DT, DNAJB6P8, DNAJB9, DNAJC1, DNAJC10, DNAJC11, DNAJC12, DNAJC14, DNAJC16, DNAJC17, DNAJC19, DNAJC19P4, DNAJC2, DNAJC24, DNAJC25, DNAJC25-GNG10,
DNAJC27, DNAJC27-AS1, DNAJC3, DNAJC3-DT, DNAJC30, DNAJC4, DNAJC5, DNAJC5B, DNAJC6, DNAJC7, DNAJC8, DNAJC9-AS1, DNAL1, DNAL4, DNASE1, DNASE1L3, DNASE2, DNASE2B, DNHD1, DNM1, DNM1L, DNM2, DNMBP, DNMT1, DNMT3A,
DNPH1, DNTTIP1, DNTTIP2, DOCK1, DOCK4, DOCK7, DOCK9, DOHH, DONSON, DOP1A, DOP1B, DORIP1, DOT1L, DPAGT1, DPH1, DPH2, DPH3, DPH5, DPH5-DT, DPH6, DPH6-DT, DPH7, DPM1, DPM3, DPP10-AS3,
DPP3, DPP7, DPP8, DPP9, DPY19L2P1, DPY19L2P2, DPY19L3, DPY19L3-DT, DPY19L4, DPY30, DPYS, DPYSL3, DPYSL5, DQX1, DRAM1, DRAM2, DRAP1, DRC3, DRC4, DRC8, DRC9, DRG1, DRG2, DROSHA, DSCAM-AS1,
DSE, DSG1-AS1, DSN1, DST, DSTN, DSTYK, DTD1, DTD2, DTL, DTNA, DTNB, DTWD1, DTWD2, DTYMK, DUS1L, DUS2, DUS3L, DUS4L, DUSP1, DUSP10, DUSP11, DUSP12, DUSP14, DUSP16, DUSP18,
DUSP2, DUSP23, DUSP28, DUSP3, DUSP5, DUSP6, DUSP7, DUSP8, DUSP9, DUT, DUTP3, DUX4, DUX4L18, DUX4L26, DVL1, DVL2, DVL3, DXO, DYM, DYNC1I2, DYNC1LI1, DYNC2H1, DYNC2I1, DYNC2I2, DYNC2LI1,
DYNLL1, DYNLL2-DT, DYNLRB2, DYNLT2, DYNLT2B, DYRK1A, DYRK1B, DYRK3, DYRK4, DZANK1, DZIP3, E2F1, E2F4, E2F6, E2F7, E4F1, EAF1, EAF2, EAPP, EARS2, EBAG9, EBAG9P1, EBF1, EBLN3P, EBNA1BP2,
EBPL, ECD, ECE2, ECH1, ECI1, ECI2-DT, ECPAS, ECSIT, EDARADD, EDC3, EDEM1, EDEM2, EDEM3, EDF1, EDIL3, EDN1, EDRF1, EDRF1-DT, EEA1, EED, EEF1A1, EEF1A1P23, EEF1A2, EEF1AKMT1, EEF1AKMT2,
EEF1AKMT3, EEF1B2, EEF1D, EEF1E1, EEF1G, EEF2, EEF2K, EEFSEC, EEIG2, EFCAB11, EFCAB13, EFCAB14, EFCAB5, EFCAB6, EFCAB6-DT, EFCAB7, EFEMP2, EFHB, EFHC1, EFHD1, EFNA3, EFNA4, EFNA4-EFNA3, EFR3A, EFTUD2,
EGF, EGLN1, EGLN3, EHBP1, EHD1, EHD3, EHD4, EHF, EHHADH, EHMT1, EHMT2, EI24, EID1, EID2B, EIF1, EIF1AD, EIF1AX, EIF1AY, EIF1B, EIF2A, EIF2AK1, EIF2AK2, EIF2AK3, EIF2AK3-DT, EIF2AP2,
EIF2B1, EIF2B3, EIF2B4, EIF2B5, EIF2D, EIF2S1, EIF2S2, EIF2S3, EIF3A, EIF3B, EIF3D, EIF3E, EIF3F, EIF3G, EIF3H, EIF3I, EIF3IP2, EIF3J, EIF3J-DT, EIF3K, EIF3L, EIF3M, EIF4A1, EIF4A2, EIF4A3,
EIF4B, EIF4E, EIF4E2, EIF4E3, EIF4EBP2, EIF4ENIF1, EIF4G1, EIF4G2, EIF4H, EIF5, EIF5A, EIF5A2, EIF5B, EIF6, EIPR1, ELAC1, ELAC2, ELAPOR2, ELAVL1, ELAVL2, ELF1, ELF2, ELF3, ELK1, ELK4,
ELL, ELL2, ELL3, ELMO3, ELMOD2, ELMOD3, ELN-AS1, ELOA-AS1, ELOB, ELOC, ELOF1, ELOVL5, ELOVL7, ELP1, ELP2, ELP3, ELP4, ELP4-AS1, ELP5, ELP6, EMC1, EMC1-AS1, EMC10, EMC2, EMC3,
EMC4, EMC7, EMC8, EMC9, EMD, EME1, EMG1, EMG1-1, EMILIN1, EML2, EML2-AS1, EML6, EMSY, EMSY-DT, EN2, EN2-DT, ENAH, ENC1, ENDOG, ENDOV, ENGASE, ENHO, ENKUR, ENO1, ENO1-AS1,
ENO3, ENO4, ENOSF1, ENOX2, ENPEP, ENPP3, ENPP4, ENPP7P8, ENPP7P9, ENSA, ENSG00000004866, ENSG00000063587, ENSG00000064489, ENSG00000069712, ENSG00000100101, ENSG00000105793, ENSG00000105889, ENSG00000111780, ENSG00000111850, ENSG00000112541, ENSG00000115239, ENSG00000116957, ENSG00000119812, ENSG00000120341, ENSG00000120709,
ENSG00000122872, ENSG00000124224, ENSG00000125695, ENSG00000130703, ENSG00000132204, ENSG00000133961, ENSG00000139323, ENSG00000140650, ENSG00000141979, ENSG00000144455, ENSG00000144785, ENSG00000145391, ENSG00000146147, ENSG00000151327, ENSG00000152926, ENSG00000154874, ENSG00000156273, ENSG00000158169, ENSG00000159216, ENSG00000159239, ENSG00000162840, ENSG00000163156, ENSG00000164053, ENSG00000166272, ENSG00000166848,
ENSG00000167774, ENSG00000167807, ENSG00000168746, ENSG00000168852, ENSG00000169093, ENSG00000170919, ENSG00000172971, ENSG00000174680, ENSG00000174840, ENSG00000175170, ENSG00000176124, ENSG00000176183, ENSG00000176222, ENSG00000176700, ENSG00000176857, ENSG00000176882, ENSG00000177337, ENSG00000177803, ENSG00000178636, ENSG00000178882, ENSG00000179082, ENSG00000179362, ENSG00000180172, ENSG00000180385, ENSG00000181135,
ENSG00000181222, ENSG00000182351, ENSG00000182621, ENSG00000182912, ENSG00000183929, ENSG00000184188, ENSG00000184220, ENSG00000185168, ENSG00000186184, ENSG00000186301, ENSG00000186448, ENSG00000187172, ENSG00000187534, ENSG00000188002, ENSG00000188223, ENSG00000188280, ENSG00000188365, ENSG00000196096, ENSG00000196295, ENSG00000196605, ENSG00000196656, ENSG00000196741, ENSG00000196826, ENSG00000196951, ENSG00000197182,
ENSG00000197912, ENSG00000198106, ENSG00000198948, ENSG00000200084, ENSG00000201423, ENSG00000201640, ENSG00000203441, ENSG00000203497, ENSG00000203546, ENSG00000203709, ENSG00000203761, ENSG00000203804, ENSG00000204055, ENSG00000204060, ENSG00000204399, ENSG00000204685, ENSG00000205464, ENSG00000205534, ENSG00000205754, ENSG00000205794, ENSG00000206828, ENSG00000212127, ENSG00000212717, ENSG00000212978, ENSG00000213078,
ENSG00000213126, ENSG00000213153, ENSG00000213204, ENSG00000213216, ENSG00000213297, ENSG00000213310, ENSG00000213430, ENSG00000213604, ENSG00000213644, ENSG00000213755, ENSG00000213888, ENSG00000214009, ENSG00000214018, ENSG00000214106, ENSG00000214132, ENSG00000214264, ENSG00000214269, ENSG00000214347, ENSG00000214369, ENSG00000214425, ENSG00000214439, ENSG00000214581, ENSG00000214657, ENSG00000214743, ENSG00000214826,
ENSG00000214869, ENSG00000214880, ENSG00000214890, ENSG00000214900, ENSG00000214904, ENSG00000215067, ENSG00000215105, ENSG00000215110, ENSG00000215146, ENSG00000215154, ENSG00000215184, ENSG00000215447, ENSG00000215838, ENSG00000215840, ENSG00000215873, ENSG00000215878, ENSG00000216331, ENSG00000216687, ENSG00000216859, ENSG00000217643, ENSG00000217801, ENSG00000218125, ENSG00000218175, ENSG00000218976, ENSG00000219273,
ENSG00000219507, ENSG00000219529, ENSG00000219619, ENSG00000219653, ENSG00000219807, ENSG00000220730, ENSG00000220804, ENSG00000221406, ENSG00000222397, ENSG00000222439, ENSG00000222974, ENSG00000223473, ENSG00000223478, ENSG00000223508, ENSG00000223509, ENSG00000223513, ENSG00000223539, ENSG00000223546, ENSG00000223595, ENSG00000223635, ENSG00000223725, ENSG00000223734, ENSG00000223741, ENSG00000223791, ENSG00000223797,
ENSG00000223825, ENSG00000223896, ENSG00000223935, ENSG00000224032, ENSG00000224043, ENSG00000224078, ENSG00000224087, ENSG00000224097, ENSG00000224157, ENSG00000224251, ENSG00000224311, ENSG00000224331, ENSG00000224334, ENSG00000224358, ENSG00000224367, ENSG00000224441, ENSG00000224479, ENSG00000224505, ENSG00000224570, ENSG00000224579, ENSG00000224614, ENSG00000224616, ENSG00000224647, ENSG00000224656, ENSG00000224669,
ENSG00000224689, ENSG00000224723, ENSG00000224727, ENSG00000224728, ENSG00000224761, ENSG00000224806, ENSG00000224807, ENSG00000224808, ENSG00000224836, ENSG00000224857, ENSG00000224897, ENSG00000224962, ENSG00000225039, ENSG00000225221, ENSG00000225402, ENSG00000225416, ENSG00000225486, ENSG00000225506, ENSG00000225511, ENSG00000225561, ENSG00000225638, ENSG00000225642, ENSG00000225673, ENSG00000225728, ENSG00000225795,
ENSG00000225808, ENSG00000225813, ENSG00000225880, ENSG00000225964, ENSG00000225975, ENSG00000226016, ENSG00000226028, ENSG00000226068, ENSG00000226188, ENSG00000226200, ENSG00000226324, ENSG00000226396, ENSG00000226419, ENSG00000226435, ENSG00000226441, ENSG00000226445, ENSG00000226564, ENSG00000226744, ENSG00000226783, ENSG00000226801, ENSG00000226803, ENSG00000226864, ENSG00000226900, ENSG00000226962, ENSG00000226965,
ENSG00000227028, ENSG00000227036, ENSG00000227038, ENSG00000227072, ENSG00000227110, ENSG00000227173, ENSG00000227195, ENSG00000227205, ENSG00000227240, ENSG00000227241, ENSG00000227304, ENSG00000227383, ENSG00000227397, ENSG00000227465, ENSG00000227492, ENSG00000227540, ENSG00000227556, ENSG00000227589, ENSG00000227666, ENSG00000227702, ENSG00000227713, ENSG00000227775, ENSG00000227799, ENSG00000227813, ENSG00000227835,
ENSG00000227840, ENSG00000227946, ENSG00000227953, ENSG00000227959, ENSG00000228015, ENSG00000228043, ENSG00000228055, ENSG00000228076, ENSG00000228098, ENSG00000228112, ENSG00000228144, ENSG00000228175, ENSG00000228201, ENSG00000228242, ENSG00000228274, ENSG00000228288, ENSG00000228293, ENSG00000228323, ENSG00000228327, ENSG00000228350, ENSG00000228393, ENSG00000228550, ENSG00000228737, ENSG00000228782, ENSG00000228801,
ENSG00000228816, ENSG00000228903, ENSG00000228917, ENSG00000228918, ENSG00000228933, ENSG00000228953, ENSG00000229016, ENSG00000229201, ENSG00000229204, ENSG00000229338, ENSG00000229386, ENSG00000229388, ENSG00000229399, ENSG00000229447, ENSG00000229473, ENSG00000229539, ENSG00000229582, ENSG00000229666, ENSG00000229672, ENSG00000229704, ENSG00000229738, ENSG00000229766, ENSG00000229947, ENSG00000229970, ENSG00000229989,
ENSG00000230021, ENSG00000230061, ENSG00000230091, ENSG00000230161, ENSG00000230216, ENSG00000230237, ENSG00000230290, ENSG00000230433, ENSG00000230465, ENSG00000230521, ENSG00000230530, ENSG00000230604, ENSG00000230617, ENSG00000230630, ENSG00000230658, ENSG00000230668, ENSG00000230682, ENSG00000230710, ENSG00000230992, ENSG00000231084, ENSG00000231102, ENSG00000231154, ENSG00000231170, ENSG00000231188, ENSG00000231294,
ENSG00000231304, ENSG00000231328, ENSG00000231398, ENSG00000231480, ENSG00000231584, ENSG00000231655, ENSG00000231668, ENSG00000231675, ENSG00000231711, ENSG00000231726, ENSG00000231770, ENSG00000231802, ENSG00000231840, ENSG00000231920, ENSG00000231926, ENSG00000231931, ENSG00000231996, ENSG00000232059, ENSG00000232073, ENSG00000232080, ENSG00000232098, ENSG00000232104, ENSG00000232375, ENSG00000232389, ENSG00000232486,
ENSG00000232505, ENSG00000232542, ENSG00000232668, ENSG00000232736, ENSG00000232750, ENSG00000232815, ENSG00000232848, ENSG00000232857, ENSG00000232896, ENSG00000232908, ENSG00000232912, ENSG00000232947, ENSG00000232970, ENSG00000233047, ENSG00000233058, ENSG00000233109, ENSG00000233270, ENSG00000233275, ENSG00000233278, ENSG00000233396, ENSG00000233433, ENSG00000233437, ENSG00000233473, ENSG00000233483, ENSG00000233509,
ENSG00000233516, ENSG00000233588, ENSG00000233737, ENSG00000233747, ENSG00000233797, ENSG00000233806, ENSG00000233825, ENSG00000233885, ENSG00000233915, ENSG00000233937, ENSG00000233990, ENSG00000234001, ENSG00000234016, ENSG00000234042, ENSG00000234076, ENSG00000234136, ENSG00000234177, ENSG00000234261, ENSG00000234265, ENSG00000234350, ENSG00000234382, ENSG00000234494, ENSG00000234509, ENSG00000234515, ENSG00000234548,
ENSG00000234620, ENSG00000234629, ENSG00000234645, ENSG00000234678, ENSG00000234680, ENSG00000234685, ENSG00000234761, ENSG00000234800, ENSG00000234961, ENSG00000235042, ENSG00000235084, ENSG00000235115, ENSG00000235129, ENSG00000235159, ENSG00000235214, ENSG00000235280, ENSG00000235303, ENSG00000235349, ENSG00000235354, ENSG00000235494, ENSG00000235497, ENSG00000235734, ENSG00000235756, ENSG00000235790, ENSG00000235818,
ENSG00000235910, ENSG00000235944, ENSG00000236021, ENSG00000236121, ENSG00000236182, ENSG00000236200, ENSG00000236269, ENSG00000236307, ENSG00000236476, ENSG00000236514, ENSG00000236539, ENSG00000236580, ENSG00000236617, ENSG00000236636, ENSG00000236677, ENSG00000236714, ENSG00000236751, ENSG00000236857, ENSG00000236932, ENSG00000236993, ENSG00000237004, ENSG00000237021, ENSG00000237054, ENSG00000237130, ENSG00000237249,
ENSG00000237298, ENSG00000237301, ENSG00000237317, ENSG00000237389, ENSG00000237436, ENSG00000237528, ENSG00000237553, ENSG00000237580, ENSG00000237590, ENSG00000237601, ENSG00000237631, ENSG00000237646, ENSG00000237655, ENSG00000237662, ENSG00000237753, ENSG00000237782, ENSG00000237854, ENSG00000237945, ENSG00000238072, ENSG00000238108, ENSG00000238123, ENSG00000238246, ENSG00000238287, ENSG00000238290, ENSG00000239112,
ENSG00000239523, ENSG00000239614, ENSG00000239641, ENSG00000239801, ENSG00000239809, ENSG00000239873, ENSG00000239969, ENSG00000240050, ENSG00000240052, ENSG00000240246, ENSG00000240298, ENSG00000240459, ENSG00000240790, ENSG00000241211, ENSG00000241358, ENSG00000241385, ENSG00000241535, ENSG00000241607, ENSG00000241990, ENSG00000242073, ENSG00000242119, ENSG00000242267, ENSG00000242272, ENSG00000242337, ENSG00000242759,
ENSG00000242849, ENSG00000243024, ENSG00000243225, ENSG00000243385, ENSG00000243402, ENSG00000243583, ENSG00000243781, ENSG00000243792, ENSG00000243930, ENSG00000244036, ENSG00000244076, ENSG00000244239, ENSG00000244247, ENSG00000244300, ENSG00000244479, ENSG00000244493, ENSG00000244541, ENSG00000244556, ENSG00000244560, ENSG00000244604, ENSG00000244619, ENSG00000244627, ENSG00000244879, ENSG00000245059, ENSG00000245281,
ENSG00000245322, ENSG00000245552, ENSG00000245750, ENSG00000245904, ENSG00000245910, ENSG00000245958, ENSG00000246250, ENSG00000246334, ENSG00000246560, ENSG00000246596, ENSG00000246982, ENSG00000247199, ENSG00000248050, ENSG00000248121, ENSG00000248138, ENSG00000248216, ENSG00000248275, ENSG00000248320, ENSG00000248334, ENSG00000248350, ENSG00000248457, ENSG00000248503, ENSG00000248521, ENSG00000248569, ENSG00000248613,
ENSG00000248621, ENSG00000248626, ENSG00000248637, ENSG00000248651, ENSG00000248740, ENSG00000248807, ENSG00000248861, ENSG00000248873, ENSG00000248924, ENSG00000248925, ENSG00000249069, ENSG00000249085, ENSG00000249116, ENSG00000249149, ENSG00000249212, ENSG00000249238, ENSG00000249253, ENSG00000249266, ENSG00000249307, ENSG00000249352, ENSG00000249372, ENSG00000249378, ENSG00000249427, ENSG00000249494, ENSG00000249514,
ENSG00000249557, ENSG00000249572, ENSG00000249577, ENSG00000249593, ENSG00000249673, ENSG00000249679, ENSG00000249740, ENSG00000249746, ENSG00000249779, ENSG00000249829, ENSG00000249898, ENSG00000249947, ENSG00000249967, ENSG00000250038, ENSG00000250159, ENSG00000250231, ENSG00000250253, ENSG00000250325, ENSG00000250329, ENSG00000250332, ENSG00000250354, ENSG00000250519, ENSG00000250522, ENSG00000250562, ENSG00000250611,
ENSG00000250629, ENSG00000250640, ENSG00000250644, ENSG00000250655, ENSG00000250666, ENSG00000250740, ENSG00000250760, ENSG00000250771, ENSG00000250853, ENSG00000250860, ENSG00000250910, ENSG00000250913, ENSG00000250922, ENSG00000250938, ENSG00000250962, ENSG00000250971, ENSG00000251003, ENSG00000251032, ENSG00000251112, ENSG00000251131, ENSG00000251204, ENSG00000251253, ENSG00000251273, ENSG00000251298, ENSG00000251325,
ENSG00000251333, ENSG00000251334, ENSG00000251342, ENSG00000251373, ENSG00000251396, ENSG00000251424, ENSG00000251437, ENSG00000251439, ENSG00000251445, ENSG00000251463, ENSG00000251483, ENSG00000251535, ENSG00000251537, ENSG00000251539, ENSG00000251593, ENSG00000251630, ENSG00000251635, ENSG00000251680, ENSG00000251685, ENSG00000252139, ENSG00000252211, ENSG00000252787, ENSG00000253125, ENSG00000253198, ENSG00000253217,
ENSG00000253244, ENSG00000253320, ENSG00000253362, ENSG00000253390, ENSG00000253477, ENSG00000253512, ENSG00000253553, ENSG00000253582, ENSG00000253603, ENSG00000253669, ENSG00000253680, ENSG00000253691, ENSG00000253695, ENSG00000253760, ENSG00000253882, ENSG00000253912, ENSG00000253917, ENSG00000254010, ENSG00000254037, ENSG00000254114, ENSG00000254134, ENSG00000254140, ENSG00000254223, ENSG00000254275, ENSG00000254286,
ENSG00000254308, ENSG00000254418, ENSG00000254456, ENSG00000254465, ENSG00000254481, ENSG00000254483, ENSG00000254555, ENSG00000254562, ENSG00000254583, ENSG00000254635, ENSG00000254673, ENSG00000254677, ENSG00000254678, ENSG00000254702, ENSG00000254712, ENSG00000254732, ENSG00000254762, ENSG00000254779, ENSG00000254791, ENSG00000254798, ENSG00000254850, ENSG00000254860, ENSG00000254929, ENSG00000254952, ENSG00000255033,
ENSG00000255073, ENSG00000255104, ENSG00000255109, ENSG00000255121, ENSG00000255139, ENSG00000255145, ENSG00000255182, ENSG00000255193, ENSG00000255198, ENSG00000255215, ENSG00000255234, ENSG00000255236, ENSG00000255254, ENSG00000255257, ENSG00000255292, ENSG00000255369, ENSG00000255370, ENSG00000255403, ENSG00000255439, ENSG00000255486, ENSG00000255489, ENSG00000255502, ENSG00000255507, ENSG00000255508, ENSG00000255513,
ENSG00000255517, ENSG00000255551, ENSG00000255568, ENSG00000255642, ENSG00000255663, ENSG00000255669, ENSG00000255704, ENSG00000255790, ENSG00000255819, ENSG00000255835, ENSG00000255921, ENSG00000255966, ENSG00000255992, ENSG00000256028, ENSG00000256081, ENSG00000256083, ENSG00000256100, ENSG00000256206, ENSG00000256377, ENSG00000256450, ENSG00000256500, ENSG00000256566, ENSG00000256591, ENSG00000256627, ENSG00000256632,
ENSG00000256646, ENSG00000256681, ENSG00000256742, ENSG00000256825, ENSG00000256861, ENSG00000256943, ENSG00000256950, ENSG00000256966, ENSG00000257062, ENSG00000257135, ENSG00000257155, ENSG00000257169, ENSG00000257303, ENSG00000257327, ENSG00000257433, ENSG00000257476, ENSG00000257489, ENSG00000257564, ENSG00000257723, ENSG00000257800, ENSG00000257803, ENSG00000257808, ENSG00000257848, ENSG00000257921, ENSG00000257935,
ENSG00000258012, ENSG00000258017, ENSG00000258072, ENSG00000258077, ENSG00000258101, ENSG00000258168, ENSG00000258186, ENSG00000258256, ENSG00000258278, ENSG00000258284, ENSG00000258290, ENSG00000258311, ENSG00000258325, ENSG00000258452, ENSG00000258457, ENSG00000258465, ENSG00000258487, ENSG00000258529, ENSG00000258539, ENSG00000258541, ENSG00000258590, ENSG00000258633, ENSG00000258650, ENSG00000258655, ENSG00000258665,
ENSG00000258674, ENSG00000258677, ENSG00000258690, ENSG00000258691, ENSG00000258704, ENSG00000258746, ENSG00000258790, ENSG00000258829, ENSG00000258859, ENSG00000258881, ENSG00000258924, ENSG00000258930, ENSG00000258957, ENSG00000258982, ENSG00000258999, ENSG00000259053, ENSG00000259066, ENSG00000259084, ENSG00000259088, ENSG00000259117, ENSG00000259121, ENSG00000259132, ENSG00000259164, ENSG00000259171, ENSG00000259205,
ENSG00000259217, ENSG00000259238, ENSG00000259251, ENSG00000259316, ENSG00000259319, ENSG00000259347, ENSG00000259349, ENSG00000259354, ENSG00000259404, ENSG00000259405, ENSG00000259424, ENSG00000259441, ENSG00000259461, ENSG00000259467, ENSG00000259522, ENSG00000259577, ENSG00000259580, ENSG00000259595, ENSG00000259602, ENSG00000259641, ENSG00000259685, ENSG00000259687, ENSG00000259699, ENSG00000259720, ENSG00000259784,
ENSG00000259788, ENSG00000259826, ENSG00000259827, ENSG00000259867, ENSG00000259943, ENSG00000259983, ENSG00000259984, ENSG00000260000, ENSG00000260018, ENSG00000260081, ENSG00000260093, ENSG00000260101, ENSG00000260103, ENSG00000260123, ENSG00000260156, ENSG00000260159, ENSG00000260170, ENSG00000260209, ENSG00000260219, ENSG00000260233, ENSG00000260285, ENSG00000260341, ENSG00000260342, ENSG00000260352, ENSG00000260404,
ENSG00000260475, ENSG00000260479, ENSG00000260498, ENSG00000260526, ENSG00000260565, ENSG00000260572, ENSG00000260608, ENSG00000260641, ENSG00000260669, ENSG00000260674, ENSG00000260729, ENSG00000260735, ENSG00000260742, ENSG00000260774, ENSG00000260778, ENSG00000260806, ENSG00000260837, ENSG00000260899, ENSG00000260910, ENSG00000260927, ENSG00000261067, ENSG00000261071, ENSG00000261072, ENSG00000261084, ENSG00000261130,
ENSG00000261147, ENSG00000261202, ENSG00000261215, ENSG00000261220, ENSG00000261242, ENSG00000261423, ENSG00000261431, ENSG00000261472, ENSG00000261514, ENSG00000261553, ENSG00000261575, ENSG00000261645, ENSG00000261717, ENSG00000261832, ENSG00000261884, ENSG00000261886, ENSG00000262099, ENSG00000262302, ENSG00000262304, ENSG00000262352, ENSG00000262481, ENSG00000262587, ENSG00000262633, ENSG00000262660, ENSG00000262728,
ENSG00000262879, ENSG00000262953, ENSG00000263020, ENSG00000263096, ENSG00000263212, ENSG00000263307, ENSG00000263312, ENSG00000263405, ENSG00000263620, ENSG00000263748, ENSG00000263809, ENSG00000263884, ENSG00000263963, ENSG00000264000, ENSG00000264057, ENSG00000264070, ENSG00000264148, ENSG00000264187, ENSG00000264311, ENSG00000264404, ENSG00000264458, ENSG00000264538, ENSG00000264545, ENSG00000264714, ENSG00000264772,
ENSG00000264845, ENSG00000264907, ENSG00000264920, ENSG00000264943, ENSG00000265257, ENSG00000265342, ENSG00000265451, ENSG00000265614, ENSG00000265818, ENSG00000265907, ENSG00000266202, ENSG00000266448, ENSG00000266648, ENSG00000266718, ENSG00000266824, ENSG00000266865, ENSG00000266904, ENSG00000266929, ENSG00000266969, ENSG00000267001, ENSG00000267002, ENSG00000267022, ENSG00000267088, ENSG00000267110, ENSG00000267120,
ENSG00000267140, ENSG00000267142, ENSG00000267144, ENSG00000267170, ENSG00000267173, ENSG00000267174, ENSG00000267179, ENSG00000267184, ENSG00000267188, ENSG00000267191, ENSG00000267194, ENSG00000267199, ENSG00000267209, ENSG00000267228, ENSG00000267261, ENSG00000267268, ENSG00000267278, ENSG00000267282, ENSG00000267314, ENSG00000267315, ENSG00000267321, ENSG00000267334, ENSG00000267340, ENSG00000267360, ENSG00000267395,
ENSG00000267415, ENSG00000267416, ENSG00000267422, ENSG00000267475, ENSG00000267477, ENSG00000267552, ENSG00000267581, ENSG00000267591, ENSG00000267598, ENSG00000267648, ENSG00000267653, ENSG00000267693, ENSG00000267699, ENSG00000267740, ENSG00000267745, ENSG00000267750, ENSG00000267751, ENSG00000267764, ENSG00000267827, ENSG00000267858, ENSG00000268107, ENSG00000268133, ENSG00000268163, ENSG00000268173, ENSG00000268266,
ENSG00000268295, ENSG00000268364, ENSG00000268400, ENSG00000268510, ENSG00000268580, ENSG00000268750, ENSG00000268790, ENSG00000268858, ENSG00000268870, ENSG00000268889, ENSG00000268922, ENSG00000269026, ENSG00000269035, ENSG00000269038, ENSG00000269054, ENSG00000269303, ENSG00000269307, ENSG00000269388, ENSG00000269473, ENSG00000269476, ENSG00000269533, ENSG00000269546, ENSG00000269590, ENSG00000269811, ENSG00000269859,
ENSG00000269921, ENSG00000269954, ENSG00000269961, ENSG00000270024, ENSG00000270098, ENSG00000270136, ENSG00000270177, ENSG00000270192, ENSG00000270252, ENSG00000270269, ENSG00000270316, ENSG00000270332, ENSG00000270419, ENSG00000270469, ENSG00000270591, ENSG00000270604, ENSG00000270619, ENSG00000270666, ENSG00000270673, ENSG00000270727, ENSG00000270761, ENSG00000270775, ENSG00000270799, ENSG00000270830, ENSG00000270876,
ENSG00000270912, ENSG00000270977, ENSG00000270982, ENSG00000270987, ENSG00000271002, ENSG00000271040, ENSG00000271099, ENSG00000271119, ENSG00000271157, ENSG00000271173, ENSG00000271200, ENSG00000271269, ENSG00000271428, ENSG00000271538, ENSG00000271576, ENSG00000271714, ENSG00000271741, ENSG00000271853, ENSG00000271855, ENSG00000271888, ENSG00000271918, ENSG00000271991, ENSG00000272086, ENSG00000272104, ENSG00000272145

Factor: XBP1 (X-box binding protein 1)
